Phenotype: decreased circulating factor VIII level
Species: Mus musculus
Database: Mouse Genome Informatics, Mammalian Phenotype annotations of single-gene genotypes
Description: reduced levels of the antihemophilic factor that is part of the factor VIII/von Willebrand factor complex; it is produced in the liver and acts in the intrinsic pathway of blood coagulation; it serves as a cofactor in factor X activation and this action is markedly enhanced by small amounts of thrombin
Identifier: MP:0012328
Synonyms: reduced circulating factor VIII level
Parent terms: is a abnormal circulating factor VIII level; is a decreased circulating protein level

Genes whose perturbation gives this phenotype (3):
- Mcfd2 (multiple coagulation factor deficiency 2): Mcfd2<tm1Dgi>/Mcfd2<tm1Dgi> PMID:29735583
- Lman1 (lectin, mannose-binding, 1): Lman1<Gt(XST010)Byg>/Lman1<Gt(XST010)Byg> PMID:29735583
- Mgat4b (mannoside acetylglucosaminyltransferase 4, isoenzyme B): Mgat4b<tm1.1Jxm>/Mgat4b<tm1.1Jxm> PMID:20015870
